Bone Marrow-L2-Stromal
Homo sapiens, Enrichr library Azimuth 2023

Set type: marker genes of a cell type
Resource: https://azimuth.hubmapconsortium.org/

Genes (9):
BMP5, COL1A2, CP, CRH, DCN, LUM, SPARCL1, TF, TNC
